# G protein-coupled receptor signaling pathway involved in heart process

Organism: Homo sapiens
Source: miEAA, miRPathDB GO Biological process mature

microRNAs (2):
hsa-miR-203a-3p, hsa-miR-199a-5p
